Set: PMC6138639-41467 2018 6247 MOESM4 ESM.xlsx-S1 2 ZZZ3 Occupied genes-ATAC1 Bound Genes ZZZ3
Species: Homo sapiens
Database: Enrichr library Rummagene transcription factors
Study: PMC6138639
Set type: gene sets mined from supplementary tables of open-access papers
Resource: https://rummagene.com/

Genes (741):
AAR2, ABRAXAS1, ACAD11, ACOT13, ACOT9, ACP2, ACSF3, ADAMTS13, ADAT2, ADGRA2, ADGRL1, ADGRL2, ADPRHL1, AEBP2, AGK, AGO3, AHSA1, AKIRIN2, ALG10, ALG10B, ALG3, ALKBH3, ANAPC5, ANKLE2, ANKRD40,
ANTKMT, AP3D1, AP3S2, APEX1, APOE, APP, AQR, ARB2A, ARHGAP1, ARL6IP4, ARPC1A, ARPIN, ATG5, ATP5PD, ATP5PF, ATPAF1, ATXN7L2, AURKAIP1, AZIN1, B4GALT7, BAG5, BANF1, BASP1, BAZ1B, BAZ2A,
BBS1, BCAT2, BCKDHA, BLOC1S3, BLOC1S6, BMS1, BORCS8, BRF1, BRF2, BRWD3, CACNA1A, CAPN2, CAPNS1, CCAR2, CCDC57, CCDC77, CCDC97, CCNC, CCNE1, CCNE2, CCT4, CCT7, CCT8, CDC123, CDCA4,
CDH22, CDK5RAP1, CDKN2A, CEACAM19, CEBPA, CENPP, CFAP298, CGGBP1, CHAF1A, CHAF1B, CHN2, CLOCK, CLSPN, CNBP, COA6, COMMD2, COPS2, COPS7B, COQ3, COQ4, COX16, CPPED1, CPSF1, CRCP, CSNK1D,
CSNK1E, CSTF2T, CSTPP1, CTDSP2, CUL4A, CXXC4, CYREN, DBX2, DCAF10, DCHS2, DCP1A, DDX1, DDX11, DDX11L8, DDX12P, DDX55, DGCR8, DHX33, DLGAP4, DMAP1, DNAJC2, DNAJC24, DPAGT1, DPH7, DPP9,
DPY19L4, DRAP1, DRC9, DRG2, DSTYK, DTWD1, DTX2, DUS1L, DYNC1H1, E2F1, E2F3, E2F5, ECE2, ECHDC1, EDC4, EDRF1, EEF1A1, EEF1A1P5, EEF1G, EEF2, EEFSEC, EFCAB7, EID2, EID2B, EIF1AD,
EIF2D, EIF3D, EIF3F, EIF3K, EIF4A2, EIF4E2, EIF4G1, EIF4G3, EIF4H, EMC4, EMC8, EME2, EMG1, EML2, ERCC6L2, ERGIC2, ERH, ERI1, EXD2, EXO1, EXOSC2, EXOSC3, EXOSC4, EZH2, FAIM,
FAM227B, FANCA, FANK1, FBL, FBXL14, FBXL15, FBXO22, FBXO46, FBXO5, FBXW2, FBXW8, FEM1B, FEN1, FGFBP3, FGFR1OP2, FLI1, FOSL2, FOXM1, FRA10AC1, FZD1, GABPA, GALK2, GALNT13, GALNT4, GBA1,
GBP1, GBP2, GBP3, GEMIN7, GFM2, GFUS, GIN1, GIPR, GLO1, GOLGA3, GOLM2, GOSR2, GPI, GRB2, GRPEL2, GSTCD, GTF3C3, GTF3C5, GUCD1, GXYLT1, H2AC4, H2AC8, H2AZ1, HDAC8, HELQ,
HEMK1, HIGD2A, HIGD2B, HIRA, HMG20B, HMGA2, HMGXB3, HNRNPA1, HNRNPA1L2, HNRNPA1L3, HNRNPL, HOXA9, HOXB3, HSF2, HUS1, ICMT, IFTAP, IGF2BP2, IGHMBP2, IMPA1, INO80B, INSR, INTS12, INTS14, INTS5,
IPO4, IPPK, ISY1, ISY1-RAB43, ITGB3BP, ITPKC, JMJD4, JRK, KAT2A, KBTBD4, KCNMA1, KCTD10, KCTD2, KCTD8, KDM4A, KDM5A, KHDRBS1, KIAA0586, KIF22, KIF27, KLHL20, KNSTRN, KRR1, LAS1L, LMAN2,
LRFN1, LRRC49, LRRC8A, LSG1, LSR, LTV1, MACF1, MAD1L1, MAD2L2, MAN1A2, MAN2C1, MAP2K5, MBTPS2, MCAT, MCM2, MCM3, MCM4, MCM6, MCM7, MCRIP1, MDGA1, MECOM, MED18, MED22, MED23,
MEIG1, MEIS2, METTL15, METTL15P1, METTL27, METTL9, MFSD12, MIGA2, MINPP1, MITD1, MKLN1, MKRN2, MKRN3, MLLT3, MNAT1, MPDU1, MPHOSPH10, MPLKIP, MRPL1, MRPL13, MRPL16, MRPL21, MRPL3, MRPL30, MRPL39,
MRPL40, MRPL44, MRPL48, MRPL51, MRPL58, MRPS18C, MRPS22, MRPS31, MRPS34, MSL2, MTBP, MTCL3, MTERF4, MTG1, MTHFD2L, MTIF2, MTMR9, MTRF1, MTRR, MUC3A, MUC3B, MYBL1, MYBL2, NAA20, NDUFA11,
NDUFAF1, NDUFB3, NDUFB7, NDUFC2, NDUFC2-KCTD14, NDUFS3, NDUFS7, NELFB, NFIA, NFIC, NFKBID, NIF3L1, NIPBL, NKAP, NKAPD1, NKIRAS2, NME1, NME1-NME2, NME2, NME2P1, NMNAT1, NOL12, NOL8, NOSIP, NOXA1,
NPLOC4, NR1H2, NR1H3, NR2F1, NSA2, NSD2, NSFL1C, NSL1, NTM, NUDCD3, NUDT19, NUDT5, NUF2, NUMBL, NUP107, NUP210, NUP54, NXN, OPA1, OSGEPL1, OTUD7B, PANK2, PAXBP1, PCED1A, PCID2,
PCLAF, PCNA, PCTP, PCYT1A, PDCD10, PDCD2, PDGFB, PDRG1, PDXK, PEMT, PEX3, PFKM, PGAM5, PGK1, PHB2, PHF20, PHF21A, PHRF1, PIGL, PIGQ, PIH1D2, PLA2G7, PLEKHM3, PLPP6, PNN,
POC1B-GALNT4, POC5, POLD3, POLR1B, POLR1E, POLR3B, POU3F2, PPHLN1, PPID, PPIL1, PPIL3, PPIP5K2, PPM1H, PPP2R2A, PRDM6, PRIM2, PRKDC, PRKG1, PSMF1, PSMG3, PTP4A1, PTPN21, PUF60, PUM1, PUS10,
PXK, PYURF, QPCTL, RAB11FIP3, RACK1, RAG2, RAP1GAP2, RAP2C, RBBP9, RBL1, RBM28, RBM42, RELB, RESF1, REXO4, RFC1, RFC2, RFC4, RFX3, RFXANK, RGS5, RGS9BP, RHNO1, RNF220, RNF4,
RNF6, RNPS1, RPL10A, RPL11, RPL12, RPL13, RPL15, RPL17, RPL18, RPL24, RPL26, RPL26L1, RPL27, RPL29, RPL3, RPL31, RPL32, RPL35A, RPL36, RPL37, RPL37A, RPL37AP8, RPL38, RPL5, RPL6,
RPL7, RPL7A, RPL7L1, RPL8, RPL9, RPLP0, RPLP0P6, RPS10, RPS14, RPS15, RPS15A, RPS16, RPS19, RPS2, RPS20, RPS3, RPS3A, RPS4X, RPS6, RPS7, RPS8, RRP15, RSBN1, RSPH3, RTTN,
RUVBL1, S100PBP, SAMD4B, SAP30L, SAR1B, SCAND1, SDHAF3, SEC11A, SEC13, SEC22B, SELENOH, SEMA3A, SENP1, SERTAD1, SETD6, SF3A3, SF3B3, SF3B6, SHARPIN, SLC17A5, SLC20A2, SLC25A21, SLC27A5, SLC33A1, SLC35A3,
SLC35H1, SLC39A13, SLC39A3, SLC4A1AP, SLU7, SLX9, SMAD5, SMG8, SMIM11, SMIM19, SMIM20, SMYD2, SNAP47, SNRNP27, SNRPB, SNRPD3, SNX16, SOX4, SOX5, SPAG8, SPATA6L, SREK1IP1, SRP19, SRRT, SSBP1,
STARD3, STK10, STK3, STOML2, STX16, STX18, STX6, SUPT7L, TACO1, TARS2, TATDN3, TBC1D13, TBC1D19, TCEA1, TCP1, TDP1, TDP2, TDRD12, TECPR1, TECPR2, TEDC1, TEFM, TGFB1, TGS1, THEM4,
TIMM50, TIMM9, TM9SF1, TM9SF3, TMA16, TMEM128, TMEM129, TMEM145, TMEM222, TMEM242, TMEM245, TMEM41A, TMEM60, TMEM68, TMEM69, TMEM91, TNPO1, TNPO3, TOMM5, TOP3A, TOP3B, TOR1AIP1, TOR3A, TP53, TP53INP2,
TPTEP2-CSNK1E, TRAPPC9, TRDMT1, TRIM56, TRIP4, TRMU, TRPM8, TRUB2, TSEN15, TSEN54, TSLIG3B, TSPAN10, TSSC4, TTC23L, TTC4, TTLL9, TUBB2A, TUBGCP3, TUFM, TUT1, TVP23B, TVP23C, TVP23C-CDRT4, TXN2, TXNDC9,
TYMS, TYW5, U2AF2, UBA5, UBAC2, UBE2I, UBE2V2, UBE3B, UBIAD1, UNG, UQCC6, USP1, USP30, USP39, USPL1, UTP3, VASP, VCPIP1, VGLL4, VPS13B, VPS16, VPS25, VPS39, VPS45, VPS51,
VPS9D1, VTI1A, VWA8, WARS1, WDR11, WDR24, WDR25, WDR31, WDR36, WDR62, WDR77, WDR83, WDR83OS, WRAP53, WRNIP1, XRCC3, YARS1, YBEY, YEATS2, YJU2, YLPM1, ZBTB11, ZC3HC1, ZDHHC6, ZER1,
ZFP30, ZFP62, ZFR, ZHX1, ZMPSTE24, ZMYM3, ZNF117, ZNF180, ZNF205, ZNF250, ZNF276, ZNF367, ZNF384, ZNF398, ZNF408, ZNF410, ZNF462, ZNF490, ZNF526, ZNF569, ZNF574, ZNF579, ZNF580, ZNF595, ZNF622,
ZNF623, ZNF646, ZNF668, ZNF708, ZNF716, ZNF718, ZNF726, ZNF728, ZNF732, ZNF770, ZNF790, ZNF791, ZNF846, ZNF90, ZSCAN22, ZXDC
